microRNA set: GO0007040 lysosome organization
Species: Mus musculus
Database: miEAA, miRWalk GO mature

microRNAs (15):
mmu-miR-136-5p, mmu-miR-124-3p, mmu-miR-758-3p, mmu-miR-26a-5p, mmu-miR-17-5p, mmu-miR-149-5p, mmu-miR-30e-5p, mmu-miR-9-5p, mmu-miR-301b-3p, mmu-miR-324-3p, mmu-miR-181a-5p, mmu-miR-223-3p, mmu-miR-340-5p, mmu-miR-33-5p, mmu-miR-425-5p
